Organism: Mus musculus
Source: Mouse Genome Informatics, Mammalian Phenotype annotations of single-gene genotypes

Genes whose perturbation gives this phenotype (1):
- Cbs (cystathionine beta-synthase): Cbs<tm1Unc>/Cbs<tm1Unc> PMID:15386278

Phenotype: enlarged spinous cells
increased size of the immature keratinocytes of the spinous layer of the epidermis
Identifier: MP:0001237
Synonyms: enlarged prickle cells; enlarged spinous cell size; increased prickle cell size
Parent terms: is a abnormal epidermis stratum spinosum morphology
